Organism: Homo sapiens
Source: miEAA, GO Annotations indirect mature

microRNAs (32):
hsa-miR-933, hsa-let-7b-5p, hsa-miR-4477b, hsa-miR-519b-5p, hsa-miR-6818-5p, hsa-miR-518e-5p, hsa-miR-522-5p, hsa-miR-523-5p, hsa-miR-518f-5p, hsa-miR-27a-3p, hsa-miR-651-3p, hsa-miR-147a, hsa-miR-186-5p, hsa-miR-548e-3p, hsa-miR-518d-5p, hsa-miR-16-5p, hsa-miR-519c-5p, hsa-miR-548ar-3p, hsa-miR-520c-5p, hsa-miR-590-3p, hsa-miR-548az-3p, hsa-miR-520g-5p, hsa-miR-1251-5p, hsa-miR-519a-5p, hsa-miR-526a-5p,
hsa-miR-548a-3p, hsa-miR-100-5p, hsa-miR-1323, hsa-miR-4639-3p, hsa-miR-7856-5p, hsa-miR-548f-3p, hsa-miR-517-5p

microRNA set: negative regulation of DNA recombination at telomere (GO:0048239)
